Organism: Mus musculus
Source: TransmiR v3, ChIP-seq

Level 1: binding at a predicted promoter (1):
- mmu-mir-101c

Transcription factor: Utp4 (UTP4 small subunit processome component)
